Organism: Homo sapiens
Source: TFLink, small- and large-scale evidence (part 2 of 3)

Targets, continued:
ZNF773, PPP2R5D, DNASE2B, ARPC4, ZNF81, MIS12, BMPR1B, CCDC9, DEDD, ZSWIM7, NLRX1, SLC25A44, TMEM98, FAM53C, ERBB3, ATP2C2, RBM15B, ZNF540, PPM1D, CARS1, IDH3B, SRRM1, POLR3K, TSLIG3C, AGR2,
PGBD3, UBR7, ASXL2, TLCD5, EML6, UHRF2, B3GALNT2, FAM114A2, CRAT, ABRACL, B3GAT3, NAPG, LENG8, FOXJ3, ARMC2, OVGP1, ATXN1L, SF3B4, TPST1, RIDA, SMCO4, MYO9A, GULP1, ZNF593, RPS29,
DPM2, PSMD13, PRNP, UBE3C, RNGTT, R3HDM2, RBSN, IFT38, BSG, ZNF286B, CBX8, PRR13, TENT2, CBX5, SMC4, CLCC1, LRRC2, INTS15, TOR1B, CNTNAP2, GAPDH, PRKCD, HIGD2A, FBXL20, ESRP2,
TMEM150C, PRDM1, RACK1, NIPA2, EFCAB7, CLSTN3, PARK7, CHRNB2, POLR2K, PSMD1, PDE9A, NDUFS4, ZNF608, NCEH1, APEX1, NCOA7, ELSPBP1, FAM228A, KPNA2, NADSYN1, KIAA0232, XPA, UBE2H, SOHLH2, DPY19L2,
ANTXR2, RANBP2, ILK, MDH1B, IL11RA, PRMT3, TYMS, MOB3A, ACBD6, EPN3, ADNP, KCTD14, WDR26, PDGFRL, COG6, LARP4B, ANKRD54, UBE2W, CCNH, ARTN, PLEKHB1, LARS2, TDG, KDM3B, HYAL3,
RETREG3, ARL6IP4, TIMM22, PRPF40A, YAP1, ADSL, MRPL4, PTK6, MITF, TPX2, GLI3, POM121C, IPO13, MRPL17, IKBKE, GABRR2, FBXO33, P4HA1, RFESD, RNF222, TOMM20, TMEM53, PRPF38B, VSIG10, IFT20,
KIF27, MAPK9, PIGBOS1, IQANK1, MRTFA, PEX10, GABBR2, HRAS, KIF20A, SH3YL1, SS18L2, H2AC6, SERINC1, TAF2, ITGAE, MRPL43, PPP2CB, ELOVL6, HSPBP1, MRPS35, S100PBP, TSNAXIP1, NDUFA7, BLVRA, STING1,
CCDC183, PAPSS1, SELENOF, PSMB8, APPBP2, LIPT2, TGDS, NMNAT1, TBC1D13, STX16, RBMXL1, ANKRD13C-DT, AP1M1, BRD8, MINDY3, AARSD1, PLA1A, VPS72, OSBPL9, ELMOD2, TTK, DNAJC27, IRF3, ZNF580, G3BP1,
TCERG1, ODF2, CHTOP, BCORL1, SATB1, PRR15L, ASPSCR1, PIP4K2B, MSL2, SLC24A1, CTH, HACL1, NUP107, TADA3, PSME3, SYTL1, PGAM5, RNF11, COL4A2, PRMT5, CSTF3, AFG2A, SLC35F3, PLA2G4F, NHSL1,
IQCH, MBTD1, REPS1, ZNF24, E2F6, SRP54, TBCE, TMEM59, SYTL5, MCRIP2, CCDC134, LIN54, ERGIC2, ZNF175, LYRM7, PUF60, AKAP13, HPGD, NCAPD3, PTDSS1, ARFIP2, NF1, C8orf76, YTHDF2, NAA80,
WDR7, ZNF200, SORBS1, AMER3, MORN5, KMO, CLCF1, WWC1, MRPL9, CCND1, ZNF680, IKBKB, TRAPPC2B, MAB21L3, MB, NRGN, ING3, OGFR, FRY, TPT1, RBM7, YIPF3, PRLR, NEMP1, CAPRIN1,
FAM110B, YWHAB, UBL5, PCF11, DLEU1, MED30, CNIH3, RTRAF, SMIM20, ADSS1, SYMPK, TMEM250, YKT6, WDR12, PIH1D2, TPK1, WDR83, RANBP6, BCL11A, KPNB1, SLC25A3, PIGK, PPWD1, USP13, MAPKAPK2,
LYPLA1, ARB2A, TMCO6, FIS1, MIGA2, OCA2, EPHX2, NDUFV3, POLR3C, CHMP2A, SYNGR4, ST3GAL1, BIRC3, MMRN1, GZF1, PPM1H, NSUN6, TIAL1, ZSCAN18, OCEL1, CUL5, FAM220A, RBM8A, MMP24OS, DENND2B,
ARL4A, DIPK2A, EMB, SYAP1, DNAJC30, NF2, ORC3, RAB23, ELOVL7, ZMYM5, TSG101, NCOA3, TFAP2B, MCM6, FOXN2, PPIL2, MRPS28, CD2BP2, NDUFS2, ZNF554, UBAP1, PPOX, TOP2B, ZNF583, ACCS,
CINP, OLFM1, RABGAP1L, MARCKS, TPM3, BTBD10, TMEM123, NHSL3, TAF1D, CDS2, SLC26A6, RSL24D1, MRPL34, SLBP, TMEM129, RSRP1, PAF1, MED23, PARVB, ZNF619, KLHL26, ACACA, CYP2W1, ATG7, TP53BP1,
C12orf43, ODAD1, MCRS1, SCLT1, TAF11, DNAJC4, UBE2Z, LRRC31, RPSA, AAK1, UBE2C, PCM1, NECTIN4, SRP72, HYCC1, COMMD6, DNAJC7, NUDC, ZNF226, RUBCNL, FKSG59, LEPROT, SYNJ2BP, GUSB, EN2,
SEC31A, MAPK1IP1L, POC1B, BRMS1L, EME2, DHX29, SCCPDH, CLDN4, SHQ1, ESRP1, EDEM3, VARS2, HADH, DLG2, DUSP10, PDLIM5, TSPAN9, ELAVL2, EPM2AIP1, TMEM192, SLX9, GALNT7, CLN6, ABCD4, AKAP8L,
ACAA2, YWHAZ, PHKG1, RHBDD3, ADAM11, JRK, ZNF133, RPF2, VIRMA, EIF4E, UBXN2A, KAT14, KNSTRN, TSC22D4, SLC25A24, TBC1D20, ANO10, KLHL22, ANKRD12, PPFIA3, IL17RA, DDX23, WASL, ZNF860, MBP,
DDX5, SMOX, DOCK2, CDC42BPG, ERLEC1, TFB1M, DIP2B, CHIC1, WDHD1, BTNL9, ZNF782, ILF3, SP8, DYNC1LI1, TMEM242, CUEDC1, CEP120, HDLBP, IZUMO4, AOC2, PCBP4, EIPR1, TRIP11, MEIS1, APOL6,
WDFY3, PSMA3, TM7SF2, CACTIN, UBA5, SLC25A32, SEMA6A, BTN3A1, TIA1, SGTB, RIT1, SLC16A1, ROR1, RMDN1, GON7, ACSL3, SLC22A11, PTPN1, RNF31, ZBTB17, KIF1A, NCOA5, TMEM67, AMER1, CSAD,
THOC1, ADSS2, COQ10B, TBC1D9B, CCPG1, FANCM, RPIA, CCDC25, COX6B1, PTPA, AREL1, RLF, BORCS7, ITGB1BP1, STYX, MAPK7, HERC4, PGAP2, PHLDA1, SLC45A4, ZNF76, DRAM2, ST6GALNAC4, ABHD5, PRKCE,
TASOR2, HNF4G, G2E3, HNRNPA2B1, PYROXD2, ATP2B4, DLG1, TRPC7, POLR1H, ADPGK, YWHAE, RRP15, MRPL20, RAB5A, RBM43, GTF3C5, TMPRSS13, ZNF260, MYL12A, ZC3H13, IL15RA, LIN7B, RAB3C, PGAM1, HMGN1,
RAD17, CWH43, R3HCC1, KLHL8, CSTF1, MCMBP, SUCLG1, CIRSR, UVSSA, MX2, PHF12, PSMG4, NDUFB5, POLR2F, SH3BP5L, GYG1, YBX3, PSMB1, ARL6IP5, FADS2, SOCS7, PHKB, ATP6V1C1, EPB41L5, VPS33A,
ZFAND1, AIMP1, ZNF320, SKAP2, TRAPPC4, C22orf23, CYB5D1, ERP44, BCL2L12, ANKRD46, FAM3D, PTPRG, C5orf34, TSSK6, PAAT, ELAC2, CIT, TMPRSS3, NNT, SPHK1, RAPH1, ME2, CHD3, DPH1, CCDC86,
CCDC102B, ABHD17C, ZNF428, ERICH5, REV3L, RPS20, RPL27A, PDCL, VPS13A, BAP1, XRCC4, CA13, IGSF9B, SPINDOC, ENTR1, SNX5, CEP192, WWP1, KLHL20, PTRHD1, TRMT6, FAM20B, AFTPH, RC3H2, EXOSC6,
HEXIM1, ACYP2, DIP2C, ZFAT, NUP85, ARAP3, TRIM41, SFT2D2, PLPP1, CCDC124, NOP56, HEXD, GPATCH4, METTL15, MORN4, CEBPZOS, DCAF1, MST1, AP4E1, SLC40A1, SLC7A6OS, BTK, CCDC57, PPM1L, TDRKH,
SV2B, PER2, POLR1G, ZDHHC6, TSNAX, ARHGAP4, TOP3B, SGSM2, SH3RF1, ZNF740, EXOSC10, EXOSC1, ST6GAL1, SELENOM, ALG11, HIP1R, EPB41L4B, TM2D2, RPL27, RBMS2, BLOC1S6, TUBGCP2, MNAT1, NDUFB3, SP6,
NPAT, GLOD4, CENPC, PATZ1, REEP3, SKA1, STK32A, TMPPE, CORO2A, ZNF395, ENDOV, TAF3, KDM7A, EHD1, CHGB, PSMB4, TEX14, XRN2, EYA1, RHOF, PLPP5, POLR1E, WBP4, OXLD1, NSMCE2,
RP1, CACYBP, MAPK8, KCNIP2, ATP5PO, ZNF35, U2SURP, CHST12, ELOF1, PPP1CB, METAP1, ABR, RPS6KA4, SMG5, LIMCH1, FAM222B, WIPF2, TM4SF1, CD81, HAO1, PARS2, TACC1, SND1, COMMD3, PHGR1,
ZDHHC18, ZNF569, LRP10, RNF216, DPH3, PEDS1-UBE2V1, OSBPL2, TSEN15, SPAG9, TRMT11, ARHGDIA, PRKCZ, COX11, MED7, CENPP, KIF20B, VAMP8, ZNF529, HEMK1, MANSC1, SNRK, FZD9, RRP8, PCCB, ZSWIM8,
MCM9, RAD52, SDHB, CPSF4, SAMHD1, RPL9, GRK4, PRMT2IP, ZMAT5, MATCAP2, MBOAT1, C1orf216, POP4, CALM1, CFAP298, SLC35B1, ID2, RPA3, ATP8B1, MDS2, CDK5RAP3, GMFB, MTARC1, LDOC1, LRRC1,
SNAPIN, EME1, GALNT11, BRPF1, SMIM30, AP5Z1, HNRNPR, C14orf119, SSRP1, IL1RN, ACOT13, SOX6, NOP58, SFPQ, RPL3, ZNF451, CREBL2, POR, VAMP1, MTA2, PSIP1, LTAP1, GTPBP3, DNAJC12, NAPA,
SNRPD1, NRBF2, STPG2, CAMK1, CRYZ, TNPO1, F12, KDM4B, RSF1, NLGN2, SYPL1, H2AX, FBXW2, CATSPERG, JRKL, CDKN1B, TTC14, NFATC2, NRG4, CALD1, HINT1, EFL1, MYT1, RRP9, PFDN4,
TM7SF3, GLYCTK, FUS, ARIH1, ZNF706, PHF7, ACOX3, TTLL12, SLC12A1, CDCA2, BRI3, FAM135A, CUL4A, ZNF174, STEAP4, LSM8, ZCCHC2, EEF2K, MYEOV, HMGN4, TTC39A, SAP30, UCHL5, ITPKC, MRPL24,
ATR, IL40, BORCS5, NTF3, RPS19, ENAH, PSMF1, PFKFB4, MIB1, SLC35E3, KAZALD1, FOXP4, TOX4, SIRT4, ZNF184, UQCRC1, SIK3, WDR47, PDE12, SOCS4, MED13L, SRPK2, METTL23, PTGER4, FBXO34,
ARRDC1, RUSF1, NOL7, DDI2, SBF2, SRGAP1, ZFPL1, RPS6KC1, GOT1, SPATA7, PPFIBP1, NCAPH, FNTB, OTUD7B, KSR2, OSR2, ZNF160, GNL1, INO80B, TRAPPC2, SPRY1, PCDHB5, LCA5L, TMPO, KIF15,
AGXT, PKP2, CIAO1, TEN1, COPS7A, WDR19, ZFAND2A, NDUFAF7, DHX37, NECTIN3, SAP30L, PPP2R5E, NKTR, DBF4B, BZW2, MCM3AP, TMCO1, MAK16, CCDC24, MRPL3, PACC1, GSTCD, LXN, RNF187, IWS1,
RTTN, NDUFA11, SLAIN2, TEX30, RGS12, KDM5B, CSPP1, IL1RAP, OSGEPL1, SEC23A, ALDH6A1, LRPPRC, STX16-NPEPL1, NOA1, NTAN1, RXYLT1, AAGAB, LRRD1, ZNF419, TMEM68, VPS28, BUB3, DHX57, RRN3, NBL1,
PRDM4, SELENOW, XPO1, RALBP1, SH3BGR, TRIM44, DAPK2, SERTAD2, PPT2, MSH2, ZNF821, NAPEPLD, MTARC2, RABIF, BLTP3A, RFX4, GALE, AHSA2P, PAN2, MKLN1, GRK2, PSME2, MOGAT1, DAG1, COPRS,
RSRC2, UGCG, BAIAP2, TMEM183A, CSGALNACT1, PLEC, CHMP2B, PHRF1, ATP5ME, PAPOLA, ZSCAN26, NDUFS8, C9orf78, AMD1, H2BC11, ZNF416, FASTKD4, KIF4A, RAB26, RACGAP1, NKAPD1, SSR4, UBA52, LRFN4, STX19,
SCIN, TOMM6, SUOX, PDZD2, ANXA2R, ABCC8, SMARCA2, PLAAT3, RAE1, IER5, DRG1, SFR1, ZNF302, GNPTAB, PRCC, ZNF18, CSGALNACT2, CEP41, ZNF79, PARL, CHURC1, SWT1, ARL14EP, YAE1, PITPNM2,
STX10, EPOR, ZC3H10, TAS1R1, EID2B, GALNT18, BCL2L11, USP53, SLC1A5, PTK2, GPCPD1, PCNP, METTL26, POP7, DZIP3, EFHB, PRMT6, LSM3, GLUD1, PGM2L1, METTL5, DXO, MDN1, TOR1A, FBXO28,
RWDD2B, DCAF11, TUBG1, GTPBP8, KIFC1, DMAC2L, C12orf76, DYM, RPS4Y1, DYNLL1, VMA12, ORMDL3, KLHDC9, DCLRE1B, REXO2, FKBP14, SAMTOR, CWC22, ZZEF1, TMEM63C, RBM34, MRPS7, ZSWIM3, CDC25C, NUFIP2,
SRRM5, SRSF2, FIP1L1, CXCL11, ABHD2, SH2D5, B3GALNT1, TTC1, IMP4, ATF4, VILL, HTD2, ZNF202, ARID4A, METTL25B, CCDC163, SIPA1L3, ZSCAN31, BRMS1, KDF1, HBEGF, FAM187A, EIF5B, DBP, LACTB2,
GOLT1B, ACSS2, NPTN, ZNF616, RPS15, FAM76A, VTI1B, KLC1, OSCAR, PWWP2A, KLLN, NEK7, B3GNT4, SPRED2, CDC14A, RPS27L, WDR5B, GINS4, ITPRIPL2, ZNF136, TAF13, SPINK8, RCAN1, NAT10, DROSHA,
LTA4H, SCAP, DUS4L, POLR1A, CRYL1, ZHX1-C8orf76, TALDO1, RRP1, OR7A5, PARP9, TEX38, DCP1B, NUMB, TPGS2, RYK, RBM26, UBQLN2, EIF3E, PARD6B, PTH1R, TMEM126B, PBX3, CPEB3, CHRAC1, TUT4,
GTPBP4, RPL18, MFSD8, ADAM9, ZNF385A, DRAM1, TMED10, HINT3, GFRA3, UCKL1, C5orf63, VPS25, RABGGTA, AKAP1, SCLY, STEAP2, ATF6, TEF, ABHD3, DEPDC4, PMAIP1, TMEM41B, IFIH1, RPL24, STYXL1,
AKAP6, EMSY, AFF1, ZNF382, PRICKLE1, PGCKA1, ZNF484, GPR108, LLPH, IQSEC1, SDR39U1, EIF2AK2, ZNF460, TMEM60, EIF4EBP3, ABCF2, HMGB1, TTC4, FECH, RANBP3L, SLC25A13, DCAF5, TRIB3, LARP7, ATG9A,
COPE, SLC18A1, DIS3L2, ZXDC, ATXN7L1, PSMA5, MXI1, APEH, MED1, CYP2J2, RAB40B, CAPN7, RAB30, SLC25A4, DSN1, NDFIP2, CCT8, FERMT2, UBXN7, CEP43, TMA7, CCDC87, DCTN4, MIDEAS, UNC50,
NR1H3, CES2, JPH4, MAML3, JMJD1C, NPLOC4, RRS1, GNPNAT1, ALKBH8, FAM3A, PHGDH, HMGCS2, TMEM165, TTC33, AGBL5, TMEM63B, ZNF490, MRPL13, ANKIB1, ASB7, SSR3, PEDS1, TBC1D5, TDP1, NEDD8,
RDM1, ZNF256, IER3IP1, COQ4, OTX1, EXOSC2, ARAF, BSN, PSTK, PIGG, FANCC, CARD14, SEMA5B, ZNF786, SSBP1, SPG21, ASB3, C2orf81, SDF2, USP25, MIEF2, TFEB, BIRC5, PCNA, HILPDA,
AASDH, NOM1, LIFR, RPL8, ANKZF1, SLC15A2, EXOSC5, PAXIP1, RNF123, WDR48, SLU7, TRAF3IP2, SLC4A7, MRFAP1L1, WAPL, RPL13A, RGS3, PANK2, CKS1B, TOMM40L, ASAH2B, ZNF444, CHCHD5, TXN, FAM161B,
CAPZA2, PCMTD2, BROX, TMEM179B, RCC1L, ARPC5, CTSB, PROX2, EHD4, AMIGO2, ACAD8, BDKRB1, DRG2, EMC1, CDC42EP3, GABPA, BCKDHA, POLK, DDX60L, RBM39, BOD1, TP53RK, NR4A1, SYS1-DBNDD2, DACH1,
THAP5, MPIG6B, HGD, ADHFE1, GOLPH3, TMEM79, DPP8, ZNF765, LMBR1, DNM1, ZNF404, SLCO4A1, ABCB8, CYTH1, HTRA4, GNMT, TWNK, ZNF613, GPR157, TBC1D12, DNAJC5B, NSUN3, GGA3, COX14, CEP44,
GTF2H2C, MAP4, ERV3-1, SMC5, SHLD1, TIMELESS, PRMT9, MVB12A, PMS1, ZDHHC17, ATP10D, LRMDA, CIART, PHPT1, TCIRG1, SENP1, ADGRV1, PRKCSH, UNC45A, GPALPP1, PWP1, GATAD1, SLC38A2, VPS51, PCBD2,
PNN, MRPS5, MSX2, MICU2, NELFA, CAPZA1, MT-CYB, CDK2, ATRN, TMEM116, SRGAP3, BLOC1S4, SH3D19, GNAI2, IGSF9, FAAP24, KLRG1, RPL17-C18orf32, RPL35A, CHD8, CCDC171, AHCY, MED17, PRORP, PIGC,
SPG11, MORN2, NCOA1, ARHGEF17, ERG, VPS26A, DDA1, ACBD4, ZNF527, BLMH, UBLCP1, SH3TC1, RNF115, TRPT1, CD163L1, ASCC1, SRSF11, DDHD2, SPMAP2, EID1, KCNC2, LPAR1, B9D2, GAN, CREB1,
CDC42, MAPK6, ZBTB45, DDB2, CDADC1, NDUFS3, U2AF1L4, CASTOR3P, CEP295, KCTD15, HDGF, RPL30, TATDN1, TNNI3K, TARS1, IFT22, CWF19L2, ZBTB6, HERC6, ACTR3C, SNX27, ABCD2, PATL1, KAT6A, OAZ3,
NDUFC2-KCTD14, NR1D2, ATP5MJ, ARMH4, NUDT22, ZMYM1, IMMP2L, PEX3, AKIRIN2, ABHD10, ITGA11, PITPNA, PGAP1, GRSF1, NAGA, CDC42SE2, ERAP1, CAPRIN2, PKNOX1, CYREN, SF3B2, CENPK, BAG6, EIF3A, PIK3CB,
AIDA, TAF1, FEZF1, CDK20, CALML4, SSH3, PPIL3, DNAJA1, STX18, XDH, GGPS1, SPACA9, ZNF692, FLT3LG, LYN, AEBP2, TBP, EPB41L4A, TNRC6C, GPAM, VPS41, FAM120B, CHMP4A, B4GALT5, MGAT2,
ITGB1, RPS19BP1, ZZZ3, NUCB2, ABCB9, PLPPR1, ZFYVE21, PKHD1L1, NPHP3, DDX52, FBXW8, GOLM1, PKIA, PFDN1, CIAO2A, MTERF1, CLINT1, FBXO8, TRIM56, NFS1, RNF149, FAM76B, THAP2, CEP350, ZNF415,
ITPR1, SMG7, COPS4, PITHD1, FCF1, JMJD4, ANKFY1, MGST2, CAP1, HVCN1, UBC, TIMM10, RTF2, CIMIP6, FOXP1, MARK2, SREBF2, TAF5, ADAM15, VTN, NCOA4, MYL12B, COL18A1, BECN1, BCL10,
RTN4R, MTMR2, CLASRP, NBR1, BIRC2, RCC1, CASP8, ZNF234, ATP5PB, BTF3, RMND1, COPB1, MRPS25, SNRNP35, CAST, ABCD3, DET1, DIAPH1, FAM193B, ACOXL, MRPL49, MRPL35, GRIA2, EIF2S2, GDF5,
GIN1, ANKRD20A8P, C1QTNF1, RPS10-NUDT3, RERE, HMGCL, SLC27A4, ELP3, SPAG8, RSPH14, H2BC4, DRAP1, CBX7, ELF1, TRAK2, F2, WSB2, WDR25, ALG10B, INTS8, IGHMBP2, PPP1R11, PHLDB3, CSTF2T, PROKR1,
SLC35H1, DMKN, USPL1, RUNDC3B, NFKBIB, MTFMT, CEP97, FIGNL1, MS4A12, MKRN2, NOSIP, LRSAM1, ATP6V0E2, GPR137C, CARD8, MEST, CCT7, DESI2, ZNF836, ZNF783, INO80B-WBP1, KXD1, C11orf71, DNPEP, STUM,
PBK, DAB1, NMT2, KHDC4, MTDH, SLC7A2, UCHL1, MARVELD2, ARL16, TMEM256, EAPP, RFXANK, PRDM16, SEL1L, ENOX1, TBC1D22A, ZBTB26, CRIPAK, NRIP1, DKFZp434P228, PRSS23, CFAP65, SDF4, H2BC5, SNX7,
OSBPL8, ZFAND2B, PITPNM1, TSLIG2, ZNF180, STXBP5L, HASPIN, MYOM1, STARD9, AIMP2, RAB11A, A2ML1, DNAAF4, RPL12, YWHAG, RIMOC1, TVP23B, SNX8, CUTA, CAPS2, TUBA1B, STAU1, PNPT1, CYTH4, SNF8,
TBC1D17, TIMM50, GCN1, CCDC7, CENPH, PSMD8, SRPRA, ERCC6, NCK1, EBNA1BP2, MRPL32, HEATR5B, SSTR5, RASGRP2, CCNL1, AURKAIP1, NEDD8-MDP1, SOD2, RPS15A, MCAM, NAA25, FMC1, CCDC159, SDHAF1, ZBED5,
C18orf21, TMEM216, MOCS3, CMPK1, BMPR2, NCBP1, SRPRB, PDCL3, SNRNP40, PRKAB1, ZNF880, NAA35, RPGR, LRRC8D, MORN1, FKBP15, BNIP1, ZNF383, TEP1, KIF23, ZNF461, FAM107B, SGK3, UPF1, THEM4,
PPP1R37, LSM1, PPP1R10, KIAA1328, MIA3, ZNF623, NARS1, PTDSS2, CYBC1, IFT57, UBN2, DDX19A, SMPD4, TASP1, AGFG1, BATF, TCF7L2, MAP9, CDHR3, DNAJC25-GNG10, JUP, SCFD2, VWA8, UBE2B, AP3B1,
WDR53, BLOC1S3, CDK13, UBE2E2, DCPH1, GLE1, PTPN2, IPO7, H2AZ1, AP5M1, CHFR, PKP4, JAGN1, RPA2, CHCHD1, SNAI2, SCAF4, ATRAID, RHEBL1, NUP214, SRRD, MRPL15, CCNG1, IDH3A, FAM177A1,
UCK2, COX7A2L, ELL, CFLAR, B3GAT1, DPH2, HEG1, CFAP54, TGM2, ANKAR, SNAPC3, ZNF17, ATXN7L3B, OR2J3, ODAD3, CLHC1, RAB2A, RBFOX2, ZNF285, KLC2, SFXN5, CWC27, METTL4, TPRKB, KIF25,
MACROD2, VIPAS39, DHX16, PTBP1, APPL1, STARD10, CREB3, SAMD4B, LZTS3, MYO19, STK24, TMED9, ATP11C, COA8, RPS6KB2, SAP18, BMS1, ARL6IP1, SIK2, GRAMD1B, EVC2, SF3B6, HIP1, MMACHC, PLD3,
SORT1, AK6, ZNF45, ETNK1, TNFAIP1, XPO5, DUSP28, ENO1, NIPAL1, PTBP3, UBR5, PLK4, FNIP2, STIP1, GLRX5, CTSO, ELAPOR2, EPCAM, FAM162A, DGUOK, EIF4A3, DUSP6, MLH3, PLA2G2A, GLO1,
VPS4B, STAT6, GADD45A, LRRC57, MT-ND1, RAB1B, TGFB2, EXO5, PROS1, POLR2B, ACOT7, NICOL1, MOSPD1, TTC9, LSM4, HDAC5, KLHL28, TMX1, ZNF700, ABHD4, DR1, SBNO2, USP30, UQCRC2, NCOR1,
BCO1, YARS2, SNX4, PAIP2B, ILF2, ZNF418, CPSF3, RAD9B, ARHGAP42, ZNF543, RBM12B, LPXN, HSPA1B, VIM, CASP9, CNPY2, ATP5MC2, LYAR, CYP39A1, RPL32, HSPA9, TMOD3, PFKFB2, SIPA1L1, CFAP418,
RNF138, TSR1, RBM38, PIGM, ZC3H15, ISG20L2, RBM4B, GCH1, SDC2, ZNF225, TNFRSF10A, KRR1, UBR1, LIN7A, MMUT, ARHGEF1, EZR, CISD2, CCDC50, TXNDC11, CCNB1IP1, PDE8A, ECSIT, TSC22D1, ATP6V1G1,
ANKRD62, ASB6, SUDS3, XRN1, ASPHD1, GLCCI1, SMU1, METTL9, CCDC146, BAG1, CCNT2, ATP1B3, ARPP19, SDR42E1, ARF6, PSMD11, RNF145, PTPN21, TRIM33, ZNF649, EIF4B, ZNF335, FAM110A, MAIP1, EIF4EBP2,
GNAI3, FKBP4, TBC1D2, NT5C3A, NR1H2, TMEM138, TSPEAR, PPCDC, CLN8, TOGARAM1, CFAP410, MACF1, EPHB4, SNRPF, USP24, SCGN, HOOK2, KIF5C, ST8SIA1, TDRD12, RELCH, RASL10B, SYTL2, RORC, GNL3,
TRAPPC10, DSCC1, SIRAL1, UROS, SIKE1, ZNF224, HK2, FBL, ZNF214, ECD, ADIPOR2, KIF18A, POT1, HEXB, UMAD1, PRDX4, CFAP251, TUT1, HK1, MECR, FADS1, ASF1B, INSL6, IRF2, COMMD7,
SMARCD1, GSTO2, APOF, FAM120AOS, SPRYD4, SPECC1, RBM27, TTC23L, PCIF1, MARS2, GTF3C4, DDX25, SGK2, PIGN, SEC13, SPIN3, CAB39L, SNX16, SQSTM1, DNAAF5, TMED7, BUD31, SNX32, ZNF670, ZNF233,
PALS1, WEE1, NHP2, TMED4, PLCD1, DEPP1, ERP27, SLC19A2, GALNT12, STAT2, EGLN1, PPIC, SZRD1, C1orf53, NWD1, RFC3, DHODH, PAWR, HNRNPH1, SEPTIN9, MYO18A, LAMB3, KCNQ2, FAM120A, C1S,
TMEM52, IKZF2, ASB8, NUP58, RNF225, LZTR1, RBBP8, CMC1, NEDD9, ARID5B, KCNN3, CNP, RPS18, ASH2L, MTBP, UGGT1, ATXN2L, LRRIQ3, ARL5B, TEAD1, PIGB, TTC19, URGCP, SLC52A3, DUSP11,
NFYB, COMMD10, RIOK2, EIF3M, WSB1, SH2D7, DENND5A, COMMD5, ESRRA, POLDIP3, TRMT1, MAGED2, CDC37, PNRC1, ECH1, CDC42EP4, ZNF548, USE1, GMNC, RMDN3, NOP16, IFIT5, AMZ1, TRAPPC11, WDR33,
PSENEN, EXTL3, GALNT3, WHAMM, RPL11, ARHGAP32, CNTRL, ETFA, NEK5, TBL1X, PKM, ATP6V1C2, PSMD14, BRINP3, PPP4R3B, PEX39, ZFP37, UBE2R2, ATAD3B, NECAP2, AUP1, OGDH, NOP9, METTL16, STK32C,
MRPL11, SPPL3, NDUFA10, DCLRE1C, ARRDC2, GPATCH8, SNRNP70, GARRE1, HAX1, HACD3, GVQW3, BCL6, CYB561D1, GTF3C3, ZSCAN25, NT5M, TOMM34, SLC6A6, PAGR1, TRAJ38, KMT5A, KGD4, KDM4D, PIK3R3, TIGD5,
PRMT7, MAP1LC3A, FGFR1, MRPS15, ALG2, TMC6, ZNF697, NIPAL3, FOXD1, SRXN1, ZNF268, SERTAD4, PPP6R3, MTMR4, PC, HECTD2, CEPT1, FBXO21, TSACC, EFCAB13, ZKSCAN7, MRM1, ZGPAT, CCDC28A, ZKSCAN4,
AARS2, GPN2, TSLIG1, COMMD8, POLD1, BSDC1, TAOK3, SRM, ISG15, TIGD6, HSPA4, TOMM7, EIF3J, HNRNPF, ZNF566, IPO5, CDC45, USP35, ARMC6, LARS1, TAB1, GCFC2, FUBP1, CEP89, CCS,
CGGBP1, FFAR3, POLR2I, HS2ST1, GINS3, ESR2, DPM1, BDP1, GK5, GCAT, ZNF350, GPBP1L1, RECQL, LRRC49, SRBD1, IDH3G, AURKA, AP2A1, NDUFB9, AAAS, EFR3A, ZNF442, FPGT, MSANTD2, SMC3,
CLOCK, ANO7, NCBP3, KBTBD7, RANBP10, STARD5, NUDT8, TXNL4B, WDR74, CDK4, PHC2, RXFP4, RPL31, SMIM28, TCP11L1, COPZ1, MRPS18B, RIOX2, MBD1, TANK, PRPF6, SOWAHC, KRT2, SELENBP1, DOLK,
TBL3, ANAPC1, PTEN, RNF169, VEPH1, CREBZF, NOLC1, PICALM, DNAJC11, CHD6, PHACTR4, SF1, CNOT3, TNFAIP2, GGT7, MCOLN1, NNMT, RRAGD, POMGNT1, PDIA4, ABLIM1, DTD1, LRP12, H2AZ2, SYT7,
AKT2, BRD10, B3GLCT, SPRING, ATF7-NPFF, CMTM7, ATP2A2, TRMT5, MRPL50, PTPN18, PCNX3, SLC25A26, SF3B1, GRWD1, SLC20A2, RUVBL2, GUCY1B1, PSPH, SCAND1, PLGRKT, PGLS, STARD3, DNMT3A, WDR77, PRIMPOL,
ZNF507, ZBED11, HUS1, CDK19, AKR1D1, USP45, ST7L, TRIM69, UNC13A, RAD21, HMMR, TTR, EIF2AK3, ZNF311, RPS6KB1, CHERP, HNF1A, SH3KBP1, PHF14, MBTPS1, ATF1, TESK2, ZMYND11, SMURF2, RRP12,
JKAMP, ELF2, EHHADH, IRS2, MAST1, SLC38A11, NAA40, MPZL2, POLR2M, IFTAP, ZNF687, PTGES2, PTGR3, CRYZL1, PLEKHA8, BRAP, TAFA2, CTR9, ZNF487, MYNN, ZNF609, TMPRSS4, DISP1, POLM, ARK2N,
IFT80, RNASEH2C, POLQ, NIPSNAP1, SUB1, DDX56, CREB3L2, RDH10, ZNF280D, GGCX, MT-ND5, CANT1, FAM185A, RAB5IF, GABARAPL1, ZNF410, PTCD1, ARL2, MAPK14, ZNF546, C21orf91, ESYT1, PDXK, MARK1, MRPL48,
TOMM70, DEFB132, KIN, AKAP7, HSPA2, SLC38A10, PNPLA6, ZBED8, CCN5, KLHL23, CCNC, ENO2, H2BC12, TTC8, MRPS18A, TBC1D32, STX3, THEM6, GDF9, XKR9, OGDHL, TLN2, DUS2, ASDURF, COA4,
ATPAF1, PLEKHD1, FBXO16, EAF1, CARD10, ERCC8, MYO10, NDUFAF1, SPPL2B, TOR2A, HNRNPLL, GRHL3, STRBP, SYNE1, HNRNPUL2, MAN1A2, CASP7, EFNA1, BTBD18, CNST, COPS7B, MCTP1, INO80C, CTSF, USP39,
SEC22B, RPL34, RBM18, DPY19L4, DRC8, PRKRIP1, PFDN6, ZCCHC17, CENPU, EIF4E2, NUS1, CNEP1R1, IL5, CSNK1G2, CNPPD1, BANF1, POU2F1, CRTC1, PAG1, SMIM29, SUCLG2, USP14, COXFA4L3, PET117, MKNK2,
TSTD3P, COASY, DPYD, FAM53B, PRRG2, ELP1, SUPT5H, SRP19, CLNS1A, ORMDL2, AP3M1, PRCP, TIMM23, MRPS2, LYSMD1, GTF2H1, ORC2, SVOPL, AP1G2, KPNA5, VPS13B, PALM2AKAP2, NDUFAF2, MIX23, ATP23,
NDUFA5, CCDC14, C4orf51, IFT74, MZF1, SIRT6, TRIP12, UBE2F, PSMC2, ACTN3, GOLGA4, JSRP1, EMC3, ZNF28, INTS2, APH1A, SLC31A1, PRDX5, OSBPL10, APOOL, GPATCH3, RNF207, HOPX, SEC14L5, FASTKD2,
BCAS3, ZNF92, TRMT61B, BANK1, PAXBP1, MRPL12, USP8, LTBR, PLPP6, APELA, SS18, NCBP2, ZNF579, MARCHF7, RPL19, NRP1, MRPS33, GGT1, ZNF589, BMI1, TLNRD1, RAD51AP1, RBPJ, CCP110, SDK1,
ANAPC15, RNFT2, ANKHD1-EIF4EBP3, OXR1, ACAD11, SYNJ2BP-COX16, SFT2D1, GRB2, SEPTIN10, GPRC5C, YBEY, DTD2, FOXB2, ANKRD22, POP5, SNRNP200, HSP90AB1, POLR3F, ZNF425, HELLS, QRFP, HROB, MAP3K20, DNLZ, PDZD11,
UBIAD1, NSD3, USP11, UBALD2, FAM3B, ICAM1, CLIP1, SYNCRIP, MDH1, GTPBP10, DENR, ATAD2, CYB5R4, COPS8, ABHD16A, ATP5F1A, CRLF3, TOLLIP, UQCC3, NEMF, DDR1, CRACDL, GNAI1, GADL1, ETV2

Transcription factor: ASCL2 (achaete-scute family bHLH transcription factor 2)
